CTD Gene-Disease Associations
Organism: Homo sapiens
Source: Harmonizome
Disease-gene interactions from manually curated literature

Homocystinuria-Megaloblastic Anemia due to Defect in Cobalamin Metabolism, CblE Complementation Type: MTRR
Peripheral Demyelinating Neuropathy, Central Dysmyelination, Waardenburg Syndrome, and Hirschsprung Disease: SOX10
Neurodegeneration with brain iron accumulation (NBIA): WDR45, PANK2
Atrichia with Papular Lesions: HR
  Atrichia with papular lesions is a rare inherited form of alopecia characterized by irreversible hair loss during the neonatal period on all hear-bearing areas of the body, later associated with the development of papular lesions all over the body and preferentially on the face and extensor surfaces of the extremities. (Orphanet Rare Disease Ontology, Orphanet_86819)
CYSTIC FIBROSIS, MODIFIER OF, 1: SLC6A14, SLC26A9, CFM1, SLC9A3
Epiphyseal dysplasia, multiple, 1: COMP
Schizophrenia, Catatonic: SCZD10
Hypercholesterolemia, Autosomal Recessive: LDLRAP1
Penile Neoplasms: KRAS, HRAS, TP53, PIK3CA
Vitamin K-Dependent Clotting Factors, Combined Deficiency Of, 1: GGCX
Escherichia coli Infections: ABCB1, PGD, CARTPT
Factor VII Deficiency: F7
Arrhythmogenic Right Ventricular Dysplasia, Familial, 6: ARVD6
Microphthalmia, Isolated 1: MCOP1
Vitamin A Deficiency: LRAT, PARP1, TGM1, RBP4, BMP4
PHOTOPAROXYSMAL RESPONSE 2: PPR2
ZINC, ELEVATED PLASMA: ALB
Myopathy, Reducing Body, X-Linked, Early-Onset, Severe: FHL1
Potocki-Shaffer syndrome: PSS
EXOSTOSES, MULTIPLE, TYPE II: EXT2
Deafness, Cataract, Retinitis Pigmentosa, And Sperm Abnormalities: DFCTRPS
Epilepsy, Nocturnal Frontal Lobe, Type 2: ENFL2
Myasthenia Gravis with Thymus Hyperplasia: MYAS1
Neuraminidase 1 deficiency: NEU1
Vitamin D-Dependent Rickets, Type 2A: VDR
Aicardi Syndrome: AIC
  A syndrome that is characterized by absence or underdeveloped tissue connecting the left and right halves of the brain, infantile spasms and chorioretinal lacunae, which are defects in the light-sensitive tissue at the back of the eye. (Human Disease Ontology, DOID_8461)
DEVELOPMENTAL DYSPLASIA OF THE HIP 1: ACTD, GDF5
Hyper-IgM Immunodeficiency Syndrome, Type 1: CD40LG
SCOLIOSIS, ISOLATED, SUSCEPTIBILITY TO, 3: CHD7
Spinal Muscular Atrophy, Distal, Autosomal Recessive, 3: SMAR
